Gene set: PMC8065135-41467 2021 22068 MOESM6 ESM.xlsx-F MYOG Bindning In upregulated-Unnamed 1 MYOG
Species: Homo sapiens
Database: Enrichr library Rummagene transcription factors
Study: PMC8065135
Set type: gene sets mined from supplementary tables of open-access papers
Resource: https://rummagene.com/

Genes (68):
SPRED1, FAM199X, CACUL1, CARNMT1, MMS22L, TTL, QSOX2, ARL5B, DRAXIN, KBTBD7, DENND6A, ORAI3, PATL1, MRPL10, UBALD2, KIF24, FAM180A, CYP4V2, LSM11, IQGAP3, TMCO4, TBC1D20, POLN, ASPRV1, BRWD3,
GATC, SIGLEC15, CREG2, NHLRC2, TECR, E2F7, GALM, TMEM18, SGF29, SESTD1, CCSAP, RTTN, ZNF689, MARS2, GINM1, POLQ, SLC16A13, DDIAS, ZNF511, RABL3, SPTSSA, CDCA2, RNF149, CPNE8, RBM12B,
UHRF2, SAAL1, NOM1, KTI12, ABHD15, CEP128, DHRS13, PILRB, ZNF367, CHST14, RNF168, MRPL52, ARL6IP6, NT5DC1, MAMDC2, FLCN, VWCE, UBR7
